Organism: Mus musculus
Source: miEAA, NPInter mature

microRNAs (3):
- mmu-miR-802-5p
- mmu-miR-202-5p
- mmu-miR-128-3p

microRNA set: NONMMUG044325
